Organism: Homo sapiens
Source: Enrichr library DisGeNET
Set type: genes associated with a disease
Resource: https://www.disgenet.org

Genes (17):
- DSPP (dentin sialophosphoprotein)
- SOX9 (SRY-box transcription factor 9)
- CEBPB (CCAAT enhancer binding protein beta)
- TNFRSF11B (TNF receptor superfamily member 11b)
- MYL3 (myosin light chain 3)
- TBX1 (T-box transcription factor 1)
- RNF146 (ring finger protein 146)
- RUNX1 (RUNX family transcription factor 1)
- PIN1 (peptidylprolyl cis/trans isomerase, NIMA-interacting 1)
- TNFSF11 (TNF superfamily member 11)
- BTF3P11 (basic transcription factor 3 pseudogene 11)
- SLC26A3 (solute carrier family 26 member 3)
- RUNX2 (RUNX family transcription factor 2)
- PHGDH (phosphoglycerate dehydrogenase)
- MSX2 (msh homeobox 2)
- RYR1 (ryanodine receptor 1)
- DRC5 (dynein regulatory complex subunit 5)

Gene set: Cleidocranial Dysplasia
